beta-D-galactose catabolic process via UDP-galactose, Leloir pathway
Drosophila melanogaster, Gene Ontology annotations

The chemical reactions and pathways resulting in the breakdown of beta-D-galactose, via the intermediate UDP-galactose.

Identifier: GO:0033499
Synonyms: galactose breakdown via UDP-galactose; galactose catabolism via UDP-galactose; galactose degradation via UDP-galactose; Leloir Pathway
Parent terms: is a galactose catabolic process; is a organophosphate metabolic process; is a carbohydrate derivative metabolic process
Aspect: biological process
Evidence codes: IBA biological aspect of ancestor; IMP mutant phenotype; ISS sequence or structural similarity

Genes annotated directly (6):
- Gale (UDP-galactose 4'-epimerase): involved in, IMP PMID:20519568; IMP PMID:22654673; IBA
- Galt (Galactose-1-phosphate uridylyltransferase): involved in, IMP PMID:20519569; IMP PMID:27562100; IBA
- CG10467 (uncharacterized protein): involved in, ISS; IBA
- CG32444 (uncharacterized protein): involved in, ISS; IBA
- Pgm1 (Phosphoglucose mutase 1): involved in, ISS
- Galk (Galactokinase): involved in, IMP PMID:27562100
